Cell type: Primitive hematopoietic progenitor, Undefined
Species: Homo sapiens
Database: CellMarker 2.0
Cell Ontology: CL:0002353
Papers: Human iPSC-derived mature microglia retain their identity and functionally integrate in the chimeric mouse brain. Nature communications 2020 (PMID 32221280)
Tissue: Undefined
Condition: normal

Marker genes (1):
- CD235: experiment (PMID 32221280)
